Organism: Homo sapiens
Source: ChEA3 tissue library, pancreas
Content: genes co-expressed with the factor in samples of this tissue

Co-expressed genes (300):
SHKBP1, ARID5A, SPATA2L, NFKB2, TRMT61A, MAP1S, RNPEPL1, RNF126, TBC1D10A, ARHGDIA, TBC1D10B, DEDD2, DMWD, KATNB1, CHMP1A, BCL3, CCDC9, REXO1, HSF1, FPGS, ITPKC, SLC27A3, ZNF213, WBP2, ZYX,
FBXW5, FAM3A, MAP3K11, DCAF15, GPR25, STRN4, RAB11B, TICAM1, FKBP8, NKIRAS2, MAP2K3, MARK2, CTDSP1, SH3GL1, RGS14, ZGPAT, C11orf91, C1orf159, RP11-810D13.1, AXIN1, TNIP2, TRAF2, RFX2, TMUB1, RP11-106M3.5,
FZR1, MED25, CSNK1G2, PCDHGB9P, SHARPIN, DUX4L35, SBNO2, ZSWIM4, RP11-745A24.1, GRK2, SLC10A3, FHIP1B, CRTC2, IQSEC3P1, BICRA, PRKD2, TMEM89, ZNF205, SORBS3, RPL21P44, PNPLA2, GPR146, RP11-407P15.1, ELL, UBALD1,
OGFR, ZNF865, TJAP1, PLK3, PPP1R16A, SIRT6, NAA60, FBXL12, ZNF598, ERF, RP11-123C21.1, NR1H2, FBXO46, HGS, RP11-162A12.3, MGRN1, GSDMD, DBIL5P2, ABTB1, CLASRP, R3HDM4, BCAR1, TRADD, ENPP7P11, GIPC1,
RPL23AP64, RP1-228P16.7, DUS1L, CAPN10, SAMD10, CEACAM16, ZC3H12A, CTB-152G17.5, RHBDL1, RP11-390P2.2, DDX41, RARRES2P11, CTD-2522E6.4, ANP32BP2, RP11-111F5.6, DGKQ, LIPE, CCDC61, NMD3P2, AC066692.3, PKP3, RP11-1006G14.5, IFIT6P, RP11-21I4.2, SAFB2,
PIM3, VPS37B, ZBTB7A, EEF1DP2, GAPDHP45, HSPA8P15, CTF2P, RAB40C, RTP1, RELA, TRIM11, SNAPC4, CTBP2P1, SEPTIN14P4, RASSF1, ABHD17A, BNIP3P40, TRIM47, RP11-467I20.5, STK11, RP11-646J21.7, SPINK6, MPND, RP11-571I18.2, OR4A16,
DEFB105A, IGLVIVOR22-2, OR5BS1, MMP27, XXBAC-BPG34I8.3, IGHVII-74-1, OR9R1P, RP11-143H17.1, ACBD4, OR1P1, AGAP3, RP11-822E23.3, OR9N1P, CST8, YBX1P7, RP11-644F5.17, OR4C12, ZNF513, RFX1, HMGB3P20, VN2R3P, SLC9B1P3, FBRS, ART1, RPL21P54,
RP11-266I3.8, MARK2P15, SPATA31C2, AF238380.8, BOLA3P4, OR4C50P, RP4-560B9.6, PIP5K1C, AC068287.1, AC009091.1, MTCO1P4, SIPA1, BPIFB9P, TMPOP1, XBP1P1, NIFKP1, TMT1AP1, LA16C-306E5.1, USP9YP26, KRTAP19-9P, ZMIZ2, WI2-89927D4.1, MTND5P35, RP11-222O23.1, OR10R3P,
RP11-96K14.1, PML, RPL30P13, RP1-276J11.3, RP13-539F13.2, SYMPK, NELFB, ACTR3BP4, KRT8P30, RP11-370B6.1, BNIP3P32, BRWD1P2, AL132640.1, PABPC1P7, PITPNM1, KMT2B, GET4, RP11-19P22.6, RP11-561O4.1, MTG2, RPL32P9, RP11-526I8.2, SIGIRR, RPS3AP33, CAPN15,
ZNF707, RHBDF2, MIGA2, PPP6R1, E4F1, RP11-29H23.6, BTBD2, XAB2, HMGN2P34, RP11-637O19.3, RP11-606M12.1, ARHGEF1, RANBP3, RP3-415N12.1, VPS9D1, MYL1, NFKBIE, PRR12, ATG4D, UBE3AP2, SCGB1D5P, CLCA3P, RP5-930J4.5, CTD-2666L21.2, RP11-686D22.6,
PLEKHM1, ZNF316, DUX4L37, CORO7, RP11-15E18.5, RP11-1109M24.7, GJC3, TMEM86B, SHB, PACS1, STXBP2, HTR4, DOHH, SF3A2, TCIRG1, ASCC2, ACTG1P17, PPIHP1, RP11-137P24.5, EPN1, POLRMT, LIME1, RP11-331H13.1, ZDHHC1, RP5-1155K23.4,
CAB39P1, TSC22D4, EHBP1L1, IGBP1P4, AP000619.5, MTND5P30, AC055876.1, SLCO6A1, SIX5, RASSF7, FLJ42102, RRAS, AC243756.1, EGLN2, ZNF579, GRAMD1A, AC010878.3, TRABD, GRK7, LMF2, BPIFB2, RP11-365O16.1, RPS15AP5, SLC75A1, CTC-412M14.5

Transcription factor: RELB (RELB proto-oncogene, NF-kB subunit)
